Organism: Mus musculus
Source: miEAA, NPInter mature

microRNAs (2):
mmu-miR-431-3p, mmu-miR-6240

microRNA set: Dicer1
